Organism: Homo sapiens
Source: Enrichr library Rummagene transcription factors
Set type: gene sets mined from supplementary tables of open-access papers
Resource: https://rummagene.com/

Genes (25):
- GATA4 (GATA binding protein 4)
- STK38 (serine/threonine kinase 38)
- WNT9B (Wnt family member 9B)
- PTK6 (protein tyrosine kinase 6)
- H1-8 (H1.8 linker histone)
- ITGB1 (integrin subunit beta 1)
- TAC4 (tachykinin precursor 4)
- ASB10 (ankyrin repeat and SOCS box containing 10)
- DNAH6 (dynein axonemal heavy chain 6)
- LACC1 (laccase domain multifunctional purine nucleosidase 1)
- WDR62 (WD repeat domain 62)
- ASB11 (ankyrin repeat and SOCS box containing 11)
- CCDC27 (coiled-coil domain containing 27)
- TC2N (tandem C2 domains, nuclear)
- WFDC10B (WAP four-disulfide core domain 10B)
- ZMYM6 (zinc finger MYM-type containing 6)
- SDCCAG8 (SHH signaling and ciliogenesis regulator SDCCAG8)
- B3GNT7 (UDP-GlcNAc:betaGal beta-1,3-N-acetylglucosaminyltransferase 7)
- DSG2 (desmoglein 2)
- WFDC10A (WAP four-disulfide core domain 10A)
- KBTBD7 (kelch repeat and BTB domain containing 7)
- SVEP1 (sushi, von Willebrand factor type A, EGF and pentraxin domain containing 1)
- CFAP161 (cilia and flagella associated protein 161)
- PLXNA3 (plexin A3)
- SLFN5 (schlafen family member 5)

Gene list: PMC3470785-NIHMS377161-supplement-14.pdf-526-ZNF114 ZNF114
Study: PMC3470785
